Relations of Homo sapiens MBOAT1 in curated interaction databases, through Pathway Commons

MBOAT1 interacts with ATP1A1 (IntAct/BioGRID) [PMID 26496610]; ATP2A2 (IntAct/BioGRID) [PMID 26496610]; ATP5F1A (IntAct/BioGRID) [PMID 26496610]; ATP5F1B (IntAct/BioGRID) [PMID 26496610]; CAV1 (IntAct/BioGRID) [PMID 26496610]; CAVIN1 (IntAct/BioGRID) [PMID 26496610]; CLINT1 (IntAct/BioGRID) [PMID 26496610]; DERL1 (IntAct/BioGRID) [PMID 26496610]; EMD (IntAct/BioGRID) [PMID 26496610]; HSPA4 (IntAct/BioGRID) [PMID 26496610]; LPGAT1 (IntAct/BioGRID) [PMID 26496610]; LTN1 (IntAct/BioGRID) [PMID 26496610]; NEMP1 (IntAct/BioGRID) [PMID 26496610]; NR3C1 (IntAct/BioGRID) [PMID 26496610]; PRSS21 (IntAct/BioGRID) [PMID 26496610]; PTDSS2 (IntAct/BioGRID) [PMID 26496610]; SCAMP3 (IntAct/BioGRID) [PMID 26496610]; SLC1A5 (IntAct/BioGRID) [PMID 26496610]; SLC35E1 (IntAct/BioGRID) [PMID 26496610]; SLC35F6 (IntAct/BioGRID) [PMID 26496610]; SLC39A7 (IntAct/BioGRID) [PMID 26496610]; SLC3A2 (IntAct/BioGRID) [PMID 26496610]; SLC43A3 (IntAct/BioGRID) [PMID 26496610]; SLC7A5 (IntAct/BioGRID) [PMID 26496610]; TAP1 (IntAct/BioGRID) [PMID 26496610].
MBOAT1 interacts with TBC1D4 (IntAct/BioGRID) [PMID 26496610]; TECR (IntAct/BioGRID) [PMID 26496610]; TMEM126A (IntAct/BioGRID) [PMID 26496610]; TNPO1 (IntAct/BioGRID) [PMID 26496610]; TRAM1 (IntAct/BioGRID) [PMID 26496610]; YIPF5 (IntAct/BioGRID) [PMID 26496610].